alkaline phosphatase activity
Saccharomyces cerevisiae S288C, Gene Ontology annotations

Catalysis of the reaction: a phosphate monoester + H2O = an alcohol + phosphate, with an alkaline pH optimum.

Identifier: GO:0004035
Parent terms: is a phosphatase activity
Aspect: molecular function
Evidence codes: IBA biological aspect of ancestor; IDA direct assay; IEA electronic annotation

Genes annotated directly (2):
- PHO13 (4-nitrophenylphosphatase): enables, IDA PMID:9561742; IBA; IEA
- PHO8 (alkaline phosphatase PHO8): enables, IDA PMID:8499492; IEA; IBA
